regulation of filopodium assembly
Homo sapiens, miEAA, miRPathDB GO Biological process mature

microRNAs (4):
hsa-miR-133a-3p, hsa-miR-133b, hsa-miR-181a-5p, hsa-miR-376c-3p
